Disease: osteonecrosis
Species: Caenorhabditis elegans
Database: Alliance of Genome Resources disease annotations
Description: An ischemic bone disease that results in necrosis located in bone.
Identifier: DOID:10159
Synonyms: aseptic necrosis; aseptic necrosis of bone; avascular necrosis of bone; bone aseptic necrosis; bone avascular necrosis; bone necroses
Parent terms: is a ischemic bone disease; is a Necrosis
Evidence codes: IEA electronic annotation

Associated genes (28):
- C54D10.10 (BPTI/Kunitz inhibitor domain-containing protein): marker via orthology, IEA based on Tfpi (Rno)
- ctl-1 (Catalase-2): implicated via orthology, IEA based on CAT (Hsa)
- ctl-2 (Peroxisomal catalase 1): implicated via orthology, IEA based on CAT (Hsa)
- ctl-3 (Catalase): implicated via orthology, IEA based on CAT (Hsa)
- gst-10 (Glutathione S-transferase P 10;glutathione transferase): implicated via orthology, IEA based on GSTM1 (Hsa)
- gst-23 (Glutathione S-transferase): implicated via orthology, IEA based on GSTM1 (Hsa)
- hif-1 (Hypoxia-inducible factor 1;PAS domain-containing protein): marker via orthology, IEA based on Hif1a (Rno)
- mec-1 (BPTI/Kunitz inhibitor domain-containing protein;CRE-MEC-1 protein;Papilin): marker via orthology, IEA based on Tfpi (Rno)
- mlt-11 (Papilin): implicated via orthology, IEA based on TFPI (Hsa) | marker via orthology, IEA based on Tfpi (Rno)
- mthf-1 (putative methylenetetrahydrofolate reductase (NADPH)): implicated via orthology, IEA based on MTHFR (Hsa)
- ocr-4 (Ion transport domain-containing protein): implicated via orthology, IEA based on TRPV4 (Hsa)
- osm-9 (Ion transport domain-containing protein): implicated via orthology, IEA based on TRPV4 (Hsa)
- pgp-1 (Multidrug resistance protein pgp-1): implicated via orthology, IEA based on ABCB1 (Hsa)
- pgp-12 (P-GlycoProtein related): implicated via orthology, IEA based on ABCB1 (Hsa)
- pgp-14 (P-glycoprotein 14): implicated via orthology, IEA based on ABCB1 (Hsa)
- pgp-2 (ABC-type xenobiotic transporter): implicated via orthology, IEA based on ABCB1 (Hsa)
- pgp-3 (Multidrug resistance protein pgp-3): implicated via orthology, IEA based on ABCB1 (Hsa)
- pgp-4 (P-GlycoProtein related): implicated via orthology, IEA based on ABCB1 (Hsa)
- pgp-5 (P-GlycoProtein related): implicated via orthology, IEA based on ABCB1 (Hsa)
- pgp-6 (P-GlycoProtein related): implicated via orthology, IEA based on ABCB1 (Hsa)
- pgp-7 (P-GlycoProtein related): implicated via orthology, IEA based on ABCB1 (Hsa)
- pgp-8 (P-GlycoProtein related): implicated via orthology, IEA based on ABCB1 (Hsa)
- pgp-9 (P-GlycoProtein related): implicated via orthology, IEA based on ABCB1 (Hsa)
- rnt-1 (Runt-related transcription factor rnt-1): implicated via orthology, IEA based on RUNX2 (Hsa)
- srp-7 (Serpin domain-containing protein): marker via orthology, IEA based on SERPINC1 (Hsa)
- srp-8 (Serpin domain-containing protein): marker via orthology, IEA based on SERPINC1 (Hsa)
- tag-290 (BPTI/Kunitz inhibitor domain-containing protein): implicated via orthology, IEA based on TFPI (Hsa) | marker via orthology, IEA based on Tfpi (Rno)
- Y55F3BR.2 (BPTI/Kunitz inhibitor domain-containing protein;EB domain-containing protein): implicated via orthology, IEA based on TFPI (Hsa) | marker via orthology, IEA based on Tfpi (Rno)
